# Creb3 (cAMP responsive element binding protein 3)

Organism: Mus musculus
Source: DoRothEA
Confidence scale: A (highest, curated) to E (lowest, predicted from motifs or co-expression)

Confidence C, positive mode of regulation (24):
- Pcna (proliferating cell nuclear antigen)
- H13 (histocompatibility 13)
- Chchd6 (coiled-coil-helix-coiled-coil-helix domain containing 6)
- Srgn (serglycin)
- Dtnbp1 (dystrobrevin binding protein 1)
- Mthfr (methylenetetrahydrofolate reductase)
- Ano10 (anoctamin 10)
- Utp11 (UTP11 small subunit processome component)
- Mad2l1bp (MAD2L1 binding protein)
- Ston2 (stonin 2)
- Bhlhe40 (basic helix-loop-helix family, member e40)
- Pcbp1 (poly(rC) binding protein 1)
- Dnajb12 (DnaJ heat shock protein family (Hsp40) member B12)
- Galnt2 (polypeptide N-acetylgalactosaminyltransferase 2)
- Esyt2 (extended synaptotagmin-like protein 2)
- Cap1 (cyclase associated actin cytoskeleton regulatory protein 1)
- Runx1 (runt related transcription factor 1)
- Sub1 (SUB1 homolog, transcriptional regulator)
- Prpf31 (pre-mRNA processing factor 31)
- Lamtor5 (late endosomal/lysosomal adaptor, MAPK and MTOR activator 5)
- Galnt2l
- Pttg1ip (pituitary tumor-transforming 1 interacting protein)
- Stat3 (signal transducer and activator of transcription 3)
- St3gal2 (ST3 beta-galactoside alpha-2,3-sialyltransferase 2)
